Organism: Homo sapiens
Source: ChEA3, ARCHS4 co-expression library
Content: the 300 genes whose expression follows the factor's most closely across public RNA-seq samples

Co-expressed genes (300):
XKR7 SMARCA4 SBK1 NEUROG1 RTN4RL2 MDGA1 GNAZ LEFTY1 MEX3A TFAP2B RPRM GRIN2D NHLH1 IER5L SIX2 FAM171A2 EBF3 APC2 LHX3 GPC2 HMX1 PLPPR3 PHF21B NXPH4 BASP1
TUBB3 HES4 L1CAM AP2A2 PTMS CELF3 KCNH6 PCBP4 ELAVL3 FSCN1 PITX1 PEG10 UCHL1 PODXL2 CDR2L TRAPPC2P10 RCOR2 TFAP2A DPYSL5 ANKRD13B GPRIN1 DPYSL3 ZNF618 DPYSL4 RAC3
CDKN2A RASD1 MARCKSL1 CSNK1E STMN1P1 NKAIN1 NSG2 CLDN16 CRMP1 PKN3 MTA1 TUBB2B FOXO6 POU4F1 POU4F3 ADGRL1 PBX3 SCRT2 WIZ B4GALNT4 LRFN4 GNG4 MATCAP1 STMN3 HS6ST1
NR2F6 INA GPSM1 FBXL19 SEPTIN3 CELSR3 UBE2S BEGAIN BRSK2 DRGX SKOR1 SLC25A10 H1-10 CDT1 BCL7A IRX5 ANO8 TRIM80P MAB21L2 IGFBPL1 SAMD11 IGLON5 DOC2B KIF26A CBARP
GDF15 LY6K DBN1 BASP1P1 ARVCF CDK16 KRT223P NYAP1 NLGN2 MAZ SV2A ATP6V0C FOXC1 ONECUT1 MANEAL PTOV1 MLLT1 GDI1 RHBDL3 ZNF598 TUBA1A DISP3 SF3A2 CTAG2 NCAM1
CNTFR NUS1P2 CPT1C DGCR6 NUMBL TMEFF1 MYT1 ZNF503 INSM1 RAB11FIP3 CBX8 SPTBN2 VAV2 PALM SLC17A6 ZNF282 CCDC106 PGP HNRNPAB PPFIA3 ZMYND19 IRX4 LMX1B FBRSL1 ZNF768
DUS1L CHCHD10 ZC3H13 DLX4 SSBP4 PRRC2B CTXN1 SEZ6L2 PTPRS RBFOX2 UBE2M MTCL3 PRRX2 PAGE1 PRSS21 CAMK2N2 MAP6 BMP6P1 LMTK3 SENP3 PIK3R2 SSBP3 ZNF777 ECEL1 SLC2A4RG
RNF126 YBX1 AFAP1 CCER2 RECQL4 RASIP1 ALYREF CKB SOX12 AGAP3 PPDPF EVI5L KIF5C NANOGNBP1 E2F1 CHD3 CNIH2 LLGL1 EPN1 MAPT LRP3 ARHGAP39 NELFB ADAM11 ATN1
PKMYT1 EIF5A PRR36 TSR3 TNPO2 DDX54 ATAD3A ENTREP3 CELF5 SRRM4 PPP1R26 CDC42EP4 PRPF19 FAM219A HOXC4 ONECUT2 ZNF358 PSMD3 ST8SIA2 CDC34 PPP1R14B SAMD1 CARMIL3 LINGO1 MTCL2
MT-ND1 HSPBP1 NMNAT2 ADCY1 CNTN2 JPT1 JMJD8 TMEM59L POU2F2 PLXNA1 KIF3C B4GALT2 MRPS34 PCGF2 RNF187 DRD2 SUGP2 NT5DC2 DYNC2LI1 UNCX HMG20B GSK3A MARK4 RNF40 U2AF2
TLCD3B GIPC1 ACAP3 DVL1 PDXP DYNLL2 ARL8A PTPN23 RPS10-NUDT3 MEGF8 GDAP1L1 GPR153 RPS2 LRFN1 JAG2 H2AX RGMB CELF6 AMH MIDN TMEM132A TMEM201 MEIS3 THOP1 KCNQ2
TRIP13 STMN4 IRX3 GRM2 JPH4 TCOF1 KLC2 SREBF2 CHERP ZNF629 DLX3 UBE2O PRPH EEF2 MAPK8IP1 YIPF2 MRGBP MGAT5B KHDRBS1 IRF2BP1 CENPV GADD45GIP1 MRPS12 INCENP SRRM3

Transcription factor: TLX3 (T cell leukemia homeobox 3)
